# Antozoline hydrochloride

Organism: Homo sapiens
Source: Probes & Drugs

Targets (7):
- CHRM1 (cholinergic receptor muscarinic 1): biochemical pActivity 4.85
- CYP2D6 (cytochrome P450 family 2 subfamily D member 6 (gene/pseudogene)): biochemical pActivity 5.3
- GLA (galactosidase alpha): biochemical pActivity 4.4
- LMNA (lamin A/C): biochemical pActivity 5.15
- PMP22 (peripheral myelin protein 22): biochemical pActivity 4.07
- SMN1 (survival of motor neuron 1, telomeric): biochemical pActivity 6.35
- TSHR (thyroid stimulating hormone receptor): biochemical pActivity 5.2
